Organism: Mus musculus
Source: Mouse Genome Informatics, Mammalian Phenotype annotations of single-gene genotypes

Genes whose perturbation gives this phenotype (20):
- cerbo: cerbo/cerbo PMID:21559415
- Clu (clusterin): Clu<tm1Jakh>/Clu<tm1Jakh> PMID:11067863
- mslsHubr: mslsHubr/mslsHubr PMID:21559415
- Ptprb (protein tyrosine phosphatase receptor type B): Ptprb<m594684Hubr>/Ptprb<m594684Hubr> PMID:21559415
- linio: linio/linio PMID:21559415
- zoef: zoef/zoef PMID:21559415
- Map3k20 (mitogen-activated protein kinase kinase kinase 20): Map3k20<em1Smun>/Map3k20<em1Smun> PMID:26755636
- Abi1 (abl interactor 1): Abi1<tm1.2Lko>/Abi1<tm1.2Lko> PMID:21482783
- nevo: nevo/nevo PMID:21559415
- Dync2i1 (dynein 2 intermediate chain 1): Dync2i1<Tn(pb-Act-RFP)1.1Zhu>/Dync2i1<Tn(pb-Act-RFP)1.1Zhu> PMID:37228654
- Set (SET nuclear proto-oncogene): Set<tm1.1Wgu>/Set<tm1.1Wgu> PMID:30858352
- Pnpla2 (patatin-like phospholipase domain containing 2): Pnpla2<tm1Rze>/Pnpla2<tm1Rze> PMID:16675698
- Ift54 (intraflagellar transport 54): Traf3ip1<Gt(RRJ005)Byg>/Traf3ip1<Gt(RRJ005)Byg> PMID:21945076
- m51206CHubr: m51206CHubr/m51206CHubr PMID:21559415
- Rdh10 (retinol dehydrogenase 10 (all-trans)): Rdh10<trex>/Rdh10<trex> PMID:22319578
- Ift46 (intraflagellar transport 46): Ift46<tm1Cnu>/Ift46<tm1Cnu> PMID:25722189
- koro: koro/koro PMID:21559415
- m596223Hubr: m596223Hubr/m596223Hubr PMID:21559415
- Myocd (myocardin): Myocd<tm1(cre)Dzw>/Myocd<tm1(cre)Dzw> PMID:25174608
- Ift38 (intraflagellar transport 38): Cluap1<tm1.2Hmd>/Cluap1<tm1.2Hmd> PMID:23742838

Phenotype: cardiac edema
abnormal accumulation of fluid in the interstitial tissues and cavities of the body due to impaired cardiac function or congestive heart failure; usually characterized by increased venous and capillary pressures and often associated with renal sodium retention
Identifier: MP:0012270
Synonyms: cardiac oedema
Parent terms: is a edema
